carotenoid dioxygenase activity
Canis lupus familiaris, Gene Ontology annotations

Catalysis of the oxidative cleavage of carotenoids.

Identifier: GO:0010436
Parent terms: is a oxidoreductase activity, acting on single donors with incorporation of molecular oxygen, incorporation of two atoms of oxygen
Aspect: molecular function
Evidence codes: IBA biological aspect of ancestor; IEA electronic annotation

Genes annotated directly (2):
- BCO1 (beta-carotene oxygenase 1): enables, IBA; IEA
- BCO2 (beta-carotene oxygenase 2): enables, IBA; IEA
